Cebpb (CCAAT/enhancer binding protein beta) (part 2 of 8)
Mus musculus, UniBind robust binding sites

Method: ChIP-seq peaks with a well-placed motif match, within 1000 bases of a transcription start site; from most of the collection's experiments

Genes with a site, most supported first, continued:
Nagpa, Snord2, Lpp, ENSMUSG00000116838, Cenpq, Mmut, Ppm1b, Malat1, Rps6ka4, Gm50345, Cstf2t, Gm50440, B3galt9, Nr6a1, ENSMUSG00000085357, Acvr1, Galnt3, Gm28638, Dlx1as, Exd1, Fndc3b, Dclk1, ENSMUSG00000103564, Gm22642, Adh5,
Gm43314, Tlr4, Slc35d1, Eif2b3, Slc6a9, ENSMUSG00000105864, 9230114K14Rik, Pon2, Vamp8, Mrps12, Sars2, Zfp790, 2310002F09Rik, Rpl13a, Nucb1, Polg, ENSMUSG00000108599, Gm39043, P2ry2, Zfp764l1, Fbxl19, Il15, Gm10719, Mir101c, Ift46,
Fdxacb1, Cfap68, Ttk, Uba5, Acad11, Dock11, Mmgt1, Tbc1d8, Farsb, Fam72a, Prg4, Niban1, Zbtb18, Gm37168, ENSMUSG00000089451, ENSMUSG00000090665, ENSMUSG00000112246, Slc16a7, Pan2, Slc25a35, Cd68, Nlgn2, Mks1, Gm48633, D830013O20Rik,
Slc25a47, Zkscan3, ENSMUSG00000104750, Cdyl, Zfp729a, ENSMUSG00000114923, Adamts6, Hnrnpc, Pabpn1, 2410022M11Rik, Spata13, Gm49016, Ghr, Rad21, Adck5, Sun2, Cela1, ENSMUSG00000102101, Filip1l, Nrip1, Gm49226, Rnps1, D330041H03Rik, Ptk7, Rpl7l1,
Lonp1, Gm25406, Ube2d2a, Acaa2, Gm26014, Cdk2ap2, Bbs1, Gm26644, Stn1, Fpgs, ENSMUSG00000086904, Upp2, ENSMUSG00000086603, Hoxd11, Fkbp7, 4931422A03Rik, Ctdspl2, Plcb1, Mmp24os1, Tgm2, Ndufb6, Mtap, Elavl2, Aunip, ENSMUSG00000107193,
Gm42884, Gng11, Coxfa4, Gm38294, Gm45217, Oxtr, Vhl, H1f8, Wnt5b, M6pr, Mzf1, ENSMUSG00000089636, Irgq, Gm53033, Igsf6, ENSMUSG00000080058, Gadd45gip1, Matcap1, ENSMUSG00000110611, Gm5914, Dpep2, Gse1, Gm10717, Mrpl4, Nrg4,
Gm10634, Mthfsl, ENSMUSG00000110827, Dcaf1, Kdm6a, Steep1, Gm15261, Slc40a1, Gm15850, Edem3, Abl2, C130074G19Rik, Dse, Zbtb24, Ccdc138, Cep68, Dock2, Prpf8, Med1, Fzd2, Gm22000, Mir1938, Serpina5, Ptdss1, Mterf3,
Adgrv1, Lrtm1, Mdp1, Reep4, Enpp2, Gm17597, Gm49173, Cbx5, Gm49607, Rabl3, Gtf2e1, Gm19522, Wdr27, 1600012H06Rik, Zfp760, Zbtb12, Flot1, A930002H24Rik, Galm, Iws1, Gm22200, ENSMUSG00000091842, Gm23119, Tle4, Dnmbp,
Kazald1, Taf5, Apbb1ip, Snora17, Serping1, Slc12a6, Ivd, Rpusd2, Ino80, Mageb3, Tti1, Prpf6, Gm43834, ENSMUSG00000082766, Gm34240, Ppm1l, Arnt, Nfx1, Fktn, Ccdc17, C530005A16Rik, Trit1, Qdpr, Guf1, ENSMUSG00000107291,
Aasdh, Sirt4, Tmem120b, Clip2, Wipi2, Wdr91, ENSMUSG00000093162, Rpn1, Rad52, ENSMUSG00000097831, Olr1, Gm44086, Tarm1, Apoc2, Gm34121, Rab6a, ENSMUSG00000110195, Trim12c, ENSMUSG00000073867, Zfp869, Smarca5, Fam89a, Gm10720, Jrkl, Maml2,
Zfp317, Olfm2, 4930517E14Rik, Rbm6, Gm2774, Gdap1, Srgap2, Atp2b4, Cyb5r1, A830008E24Rik, Acbd6, ENSMUSG00000073486, D730003I15Rik, Mical1, Atxn7l3b, ENSMUSG00000097185, Rap1b, B4galnt1, Gm23241, Nhp2, Snf8, Gm11714, Gm11747, Sectm1b, Mlh3,
Fbln5, Adss1, H2bc4, H2ac6, ENSMUSG00000104997, Rnf144b, Dok3, ENSMUSG00000089854, Rtraf, Gm49156, Atp12a, Rimoc1, Gm2093, Med30, Ttc38, Gxylt1, AU021063, Hnrnpa1, Ubald1, Mrtfb, Kng1, Hagh, Myl12a, Gypc, Slc23a1,
Gm23205, Ankrd13d, Rbm17, Arl5b, Nsun6, Zbtb6, Cers6, ENSMUSG00000086813, Itprid2, Sptbn5, Gm25703, Arhgef2, Adam15, Amy1, Gm12609, Hsd17b11, Tmed5, Ep400, Gm15559, Atp2a2, Gm42651, Hspb1, Gm24105, ENSMUSG00000105790, 0610030E20Rik,
Gcfc2, Lmod3, ENSMUSG00000100219, Phb2, Emg1, Gm44182, Fiz1, Zfp524, Gm44973, Psenen, U2af1l4, Gm49396, Gm18256, Snrnp70, ENSMUSG00000109021, Mrps11, Mrpl46, Mrpl23, Pex11g, Elavl1, 3930402G23Rik, Lzts1, Gtpbp3, Prmt9, Ces1d,
Sntb2, Phlpp2, Gm17344, Casp4, Gm25346, ENSMUSG00000074284, Gm49334, Pdcd6ip, Cetn2, Nsdhl, Phf3, Per2, Gin1, ENSMUSG00000100247, Pfdn2, Nit1, Gm26801, Lefty1, Ccdc28a, ENSMUSG00000096977, Enpp3, ENSMUSG00000046463, ENSMUSG00000090708, Kitl, Bloc1s1,
Alkbh5, Eif5a, Asgr2, Pelp1, Tmigd1, Jup, Mrc2, Tnrc6c, Ppp1r27, Mcrip1, Rab40b, Cfl2, Gm40474, Cipc, Cinp, Tecpr2, Ripor2, ENSMUSG00000113216, Cd83, Tert, Siah3, ENSMUSG00000092919, Mir7212, Polr2k, Parvg,
Cox17, ENSMUSG00000095464, Synj1, Synj2, Uqcc4, Ppil1, Micos13, Qpct, Eml4, Crem, Nrep, Gm10549, Lox, Mc5r, Tcf4, Timm21, Zdhhc24, Gm50198, Gm50300, ENSMUSG00000117964, 4930447M23Rik, Gm13459, Rnd3, Spc25, Creb3l1,
Alkbh3os1, Mapda, Lcmt2, Pank2, Pcsk2, Pcsk2os1, Gm5535, Chmp4b, Chd6, Gm11475, Efna1, ENSMUSG00000104960, Enpep, Adgrl2, Rgs3, Megf9, Eps15, Sesn2, Sorcs2, Gm42639, ENSMUSG00000089783, Gm43645, Trrap, Bpgm, Tprkb,
Tia1, Irak2, Adipor2, Mlf2, Atf7ip, Gm44140, Sinhcaf, Etfbkmt, Leng1, Gm15929, Isoc2a, Gm45069, Rps11, Lrrk1, Ppme1, C2cd3, Mrpl48, Dctpp1, Inpp5f, Ate1, Taldo1, 5430421F17Rik, ENSMUSG00000054247, Hmgb2, Farsa,
Rnaseh2a, ENSMUSG00000098534, Slc7a6, Cep57, Fam76b, Gm31497, Parp16, Slc9a9, Klhl15, Mir223hg, Tsc22d3, Phf8, Gm15370, Zranb3, R3hdm1, Gm37084, Dyrk3, Cfh, Ifi204, Cox20, Hint3, Arid5b, Ank3, Dip2a, Col18a1,
Tmem259, ENSMUSG00000111478, Helb, Znrf3, ENSMUSG00000093006, Slc36a2, Dvl2, Derl2, Slc16a6, Jpt1, Septin9, Pals1, H4c1, Gm47730, Gm47533, Cwc27, Srek1ip1, Vdac2, Hacl1, Btd, Gm49387, Gm49032, Emc9, Adam28, Gm4606,
ENSMUSG00000115161, Vps13b, ENSMUSG00000097232, Gm5960, Poldip3, Cyp2ab1, Mrap, 1600002D24Rik, Spsb3, Nubp2, Stk38, Cyp4f41-ps, Zfp472, ENSMUSG00000092368, ENSMUSG00000065145, Gm33732, Rnmt, Mims1, Socs6, Ppp6r3, Actn3, ENSMUSG00000098543, Dagla, Lrrc10b, Zng1,
Vldlr, ENSMUSG00000118369, Suv39h2, Gm37975, Rsu1, Cd82, Il1b, Shld1, Crls1, Gm14104, Ube2c, ENSMUSG00000086453, Arfgap1, 4931440P22Rik, Shc1, I830077J02Rik, Snora24, Orc3, Ccdc171, ENSMUSG00000073753, Pla2g2e, Fndc10, ENSMUSG00000088842, Mir1960, Ift172,
Atp10d, Chic2, Ccdc18, Ogfod2, ENSMUSG00000085433, Cct6a, Zfp68, Gm42815, Tmem106b, Gm45218, Slc25a26, Ing4, Gm44597, Aebp2, ENSMUSG00000085355, Gm44734, P2ry6, Itgal, Eef1akmt2, 2310008N11Rik, Trmt9b, Sorbs2, Marchf1, Hapln4, Or8g2,
Dixdc1, Pkm, Myo9a, Senp8, Glce, Mir5133, Sltm, Pqbp1, Rab39b, Gm25421, Vwa3b, 1700066B17Rik, Map4k4, Ctdsp1, Insig2, Actr3, Batf3, ENSMUSG00000112405, Col6a1, Gm16235, Gm23582, Wdpcp, Mdh1, Ube2b, Gm12204,
B9d1, ENSMUSG00000060808, ENSMUSG00000083212, ENSMUSG00000087120, Ubb, Ccl3, Bcas3os2, Ankrd40, Mien1, Gm12352, Mrpl12, Jarid2, ENSMUSG00000102282, Mef2c, Il6st, Ptger2, Tfcp2, Bach1, Fahd1, ENSMUSG00000117577, Zfp397, Pkd2l2, Pcdh1, Fas, Blnk,
Bloc1s2, Cytip, ENSMUSG00000085261, Iftap, Zscan29, Slc27a2, Mtln, Cenpb, Gm14437, Slc13a3, Pde7a, ENSMUSG00000105355, Cdc14a, Gm29736, Ints12, Gstcd, Bdh2, Tmem67, Fbxl4, Map3k7, Grhpr, Nfib, Mir31, Snip1, Gm21969,
Gm42509, Gm42569, ENSMUSG00000105826, ENSMUSG00000106191, ENSMUSG00000085713, Prkab1, Denr, ENSMUSG00000106692, Tspan33, Hoxa5, Nat8f5, Nat8f6, Hmces, Gm26636, Gm44101, Depp1, Uba2, Gm15416, Anapc15, Trim12a, Gm15133, ENSMUSG00000108614, Gm44647, Ckap2, Cenpu,
Lsm4, Calr3, 1700030K09Rik, Setd6, Mir3108, Pcnx2, Casp1, Ncam1, Col12a1, Tspyl2, Uty, Ly96, Il1rl2, Sp140, Gm28086, Serpinc1, Fcgr3, Ndufs2, Traf3ip2, Chst3, Gm25862, Fam13c, ENSMUSG00000090230, Igf1, ENSMUSG00000080347,
Gm36283, Mat2b, 9130213A22Rik, Slfn10, Dhx58, ENSMUSG00000043993, Grhl1, Dus4l, Hif1a, Gm47507, Acox2, Lrp12, Cyrib, Yaf2, Gpr84, Tfap4, Atp13a4, Gm26769, ENSMUSG00000076038, Cep43, Lix1, Hsf2bp, Ralbp1, Dpy30, Gm26672,
Pcdhga11, Lipn, ENSMUSG00000098742, Gm6967, Lrrc8a, ENSMUSG00000100747, ENSMUSG00000085463, Rabgap1, Zbtb26, ENSMUSG00000098367, ENSMUSG00000099117, Fbxo3, Phgr1, Siglec1, Plcb4, Commd7, Gm45447, Gyg1, Hspa4l, Pgrmc2, D3Ertd751e, Nras, Slc16a1, Extl2, Adh7,
Rraga, Ift74, Btbd19, Wdtc1, Gpn2, ENSMUSG00000086769, ENSMUSG00000107307, Camkk2, Gm43684, Sem1, Zfp467, Gm23346, Clec4e, Spsb2, Itfg2, Dera, Sult6b2, Gm7457, Ppp1r12c, Dact3, Mir330, Sbsn, Il18bp, Mylpf, Tbc1d10b,
Htra1, Bet1l, Ric8a, Arhgef18, Sin3b, ENSMUSG00000110216, Nae1, Ca7, Pard6a, Acd, Glg1, Sipa1l2, Gm36435, Cd109, Dbr1, Abhd14b, Abhd14a, Qars1, Timm17b, Gm5383, Lamp2, Maged1, Ddx3y, Cops7b, Gm37045,
Cd244a, Or10aa1, Plekhg1, B230208H11Rik, Hebp2, Bicc1, Gm36041, Slc35e4, ENSMUSG00000088010, Chrnb1, Gm11534, Abca5, Sox9, Dtnb, Cog5, Wdr89, Fam161b, Coq6, Acyp1, Gm48296, Tex22, Akr1c14, Mir1983, Gpld1, 1700011B04Rik,
Rps23, Fcho2, ENSMUSG00000042590, Gm21010, Zfp219, Mir686, Fam167a, Gm4251, Gm16549, Mir17hg, ENSMUSG00000115332, Alg10, Mir7648, Nr4a1, Mir1941, Med15, Mylk, ENSMUSG00000096684, Zfp598, Metrn, Trim39, Zfp35, Pik3c3, ENSMUSG00000093158, Gm49975,
Rcl1, Rabl6, Dennd1a, ENSMUSG00000108210, Pdk1, Prkra, Gm13684, Nusap1, Oip5, Mapre1, Rgs19, Gm37979, Fbxw7, Rorc, Fmo5, ENSMUSG00000105619, Prpf4, Cdc26, Gm11266, Plin2, Leprot, Ndufs5, Capzb, Klhdc7a, Mir2139,
Tmem243, Gpn1, ENSMUSG00000107142, Gm43809, Grpel1, 2210406O10Rik, Gm43183, Pi4k2b, Pds5a, Gtf2i, Ap1s1, Mcm7, Vps50, Mdfic, Ube2s, Blvrb, ENSMUSG00000108485, Tenm4, Bub3, Lrrc27, Stk32c, Gm45328, ENSMUSG00000109237, ENSMUSG00000084954, Cfap97,
Casp3, Primpol, Sh3rf1, Mir7066, Jund, Lonp2, Hsf4, Agrp, Gm15898, Gm32856, Pstpip1, Dop1a, Eif1b, D830035M03Rik, Gpc4, Il13ra2, Gm38115, ENSMUSG00000101662, Macir, Tsn, Brinp3, Fcgr2b, Mndal, ENSMUSG00000104520, Gm16153,
Gm26581, Gm26564, Gm26479, Reep3, Trpm2, Acss3, Thoc5, Pgam2, Pno1, Dnaaf10, Cluh, ENSMUSG00000113209, Nin, Timm9, 2700049A03Rik, Gm39473, ENSMUSG00000112545, Nudt14, Rapgef5, Elmo1, Zfp874a, Gm38307, Gm49252, Ap5m1, Exoc5,
Pck2, ENSMUSG00000099039, Top1mt, 1810021B22Rik, ENSMUSG00000090500, Klhl22, Snx4, Hgd, Dppa2, Sod1, 9530082P21Rik, Rab44, Btbd9, Rnf39, Sh3gl1, Gm49909, 0610012D04Rik, Egr1, ENSMUSG00000034339, ENSMUSG00000086600, Dpp3, ENSMUSG00000117990, Gm27042, Fam107b, Sephs1,
Pter, Cnot12, ENSMUSG00000096764, Gm11688, Gm24411, Fabp4, Gm37488, Sptssb, ENSMUSG00000103261, Khdc4, S1pr1, Gm9889, Ostc, ENSMUSG00000085295, Ccl27a, Gne, Osbpl9, A430073D23Rik, Gm16061, Get4, Nudt1, Eogt, Rpl32, ENSMUSG00000093105, Necap1,
Zfp112, Sptbn4, ENSMUSG00000086184, ENSMUSG00000076036, Lmtk3, LOC102637012, ENSMUSG00000108950, Gm45222, Mapk3, Gm28821, Gm45479, Mmaa, Gm6658, Bbs9, Jaml, Clk3, Gm48677, Gk5, Gm15232, Bag2, Ankrd23, Mir8096, Nckap5, Rab29, 2810442N19Rik,
Gm38169, Coq8a, Gm48215, Mif, Hacl2, Glt8d2, Rbms2, Irf1, Top3a, Kctd2, Atp5pd, Cbx4, Gm29541, Baz1a, Gm20403, Aldh6a1, Lin52, Trmt61a, Sfrp4, Hfe, Smim13, Dek, ENSMUSG00000113399, Txndc15, Tut7,
ENSMUSG00000114354, Mast4, Nln, Cideb, Gm48449, Ephx2, ENSMUSG00000114618, Gm49001, Mir18, Mir17, Ext1, Atg101, Myg1, Cdip1, Gm24201, Fyttd1, Rubcn, Donson, Gm10785, Cbr3, Prss21, Nudt3, Mdc1, Kat2b, Fzd8,
Dym, Gm50327, Eif1ad, Banf1, ENSMUSG00000101264, Mpeg1, ENSMUSG00000100075, Exoc6, Golga2, Kynu, ENSMUSG00000065083, Serf2, Tasp1, Gm26165, Apmap, Gm30667, Gm43255, Zfp687, ENSMUSG00000085956, Usp53, Dnajb4, Rad54b, Pdp1, Ccnc, Baat,
Slc31a2, Lurap1l, Gm49891, Plpp3, 8030443G20Rik, Gm12862, Eya3, Hmgcl, Cela3b, Mul1, Plekhm2, Slc34a2, ENSMUSG00000090642, Tlr1, Slc4a4, Pebp1, St7, Bhlhe41, Gm44835, Btbd1, ENSMUSG00000085080, Arrb1, Rnf169, ENSMUSG00000109171, Adm,
Cyp2r1, Timm44, Gm30692, Rab11fip1, Got1l1, ENSMUSG00000109773, Gm45693, Mast3, ENSMUSG00000097174, Yju2b, Trir, Zc3h18, Snai3, Gm38346, ENSMUSG00000111167, Tex12, Peak1, Hmg20a, Usp3, Aqp9, Zbtb38, Topbp1, Cdv3, Poc1a, Plxnb1,
ENSMUSG00000110730, Praf2, Plxna3, Cxcr3, Gm19200, Bmx, ENSMUSG00000102202, Snord89, Asnsd1, Gm28551, Asdurf, Rpl37a, Ankzf1, Atg9a, Gm45908, Elk4, Ascl5, Gm37463, Gm38118, G0s2, Cnksr3, Ppa1, Gm38575, Csrp2, Nup107,
Myl6, Tmt1b, Cobl, Gm12022, Gm23514, ENSMUSG00000087474, Gm12150, Msantd5l, Clk4, Jade2, Hint1, Dph1, Slfn8, Wfdc17, Zfp652, Zfp652os, Rara, Dnajc7, Nkiras2, Rdm1, ENSMUSG00000065767, Atxn7l3, Plekhm1, P4hb, Rad51ap2,
Rhoj, Gm47943, Omd, Ndst2, Prxl2a, Samd4, Trps1, Smpd5, Arhgap39, Gm29019, Tuba1b, ENSMUSG00000116223, Fignl2, Sp1, Ppil2, Trp63, Runx1, Hlcs, Plg, Snora64, Runx2, Abcc10, Gm49887, ENSMUSG00000117393, Mpp7,
Gm31019, ENSMUSG00000088689, Gstp3, Gm50372, Slc25a45, Slc1a1, Gm50425, Ankrd1, Ttf1, Ssb, Ift70b, Zc3h15, Ccdc34, Fibin, Zfp770, Polr1b, 2310005A03Rik, Rprd1b, Ctsz, ENSMUSG00000106096, Nmd3, Gm3513, Pde4dip, Nfkb1, Gm9408,
Ubap2, Klhl9, Kif2c, Pnrc2, ENSMUSG00000086960, Nsg1, Bod1l, Fryl, Gm18345, Rassf6, Actb, 1700016P04Rik, Met, Zc3hav1, Gpnmb, ENSMUSG00000108060, Fkbp14, Rbsn, Gm44013, Megf8, Rab4b, Hpn, Lsm14a, ENSMUSG00000108732, Ptdss2,
5430403N17Rik, Zfp866, Cyld, Gm45504, 2810013P06Rik, Acad8, Thyn1, 2310030G06Rik, Alg9, Gtf2a2, ENSMUSG00000101615, P4htm, 1110059G10Rik, Kif15, Prrg1, Gprasp1, Acsl4, Gm8534, ENSMUSG00000079671, 4930444A19Rik, Ndufb3, Hycc2, ENSMUSG00000089276, Gm29454, Ivns1abp,
ENSMUSG00000100954, Rnasel, BC034090, Ddr2, Ifi211, Rnf146, Gm30698, Vsir, ENSMUSG00000112842, Gm48495, Gck, ENSMUSG00000077621, Gm12195, Crlf3, Mrpl10, Lrrc46, Slc26a4, Gm18726, F730043M19Rik, Dock4, Heatr5a, Sptssa, Dhrs7l, ENSMUSG00000097729, Slc10a1,
Itgb8, Gm11369, Tfap2a, Pak1ip1, A730081D07Rik, Tifab, Acot12, 4833422C13Rik, Ppif, Gm17110, Gm49307, Rnase2a, Traj57, Traj56, Psme2, ENSMUSG00000089733, ENSMUSG00000115652, ENSMUSG00000115151, Mir1907, Ttll1, ENSMUSG00000093394, ENSMUSG00000093897, Rimbp3, Gm20615, Gm31583,
Bex6, Btla, Gm37063, Gm49861, Gtf2h4, Trem1, Lrg1, Gm10524, Bscl2, Hps6, 4930449E18Rik, Csf2ra, ENSMUSG00000084143, Marchf7, Chn1os1, Prdm11, A930018P22Rik, ENSMUSG00000077705, ENSMUSG00000087382, Helz2, Gmeb2, Gm38335, Rbis, Maml3, Tmem144,
Ecm1, Igsf3, Psma5, ENSMUSG00000085102, Vav3, Gm4861, Adh1, Gm43573, Fubp1, Tesk1, Gm26566, Gm12610, ENSMUSG00000087307, Id3, Cd36, Ptpn12, Abcb8, Dr1, Ficd, Trafd1, Gm42020, Mir7034, Prkrip1, 4933404O12Rik, Sun1,
Pole4, Rtkn, Kbtbd8, ENSMUSG00000085413, Cidec, Ghrl, Gm44033, Rps9, Paf1, Med29, Tyrobp, Ppfia3, Mtag2, Bcat2, ENSMUSG00000109341, Nars2, C230038L03Rik, Tsku, Or52m1, Coq7, Gm45236, Gm21984, ENSMUSG00000087981, ENSMUSG00000109797, Mylk3,
Nup133, Gm45890, Bcl9l, Mpzl2, Scamp2, Mapk6, 4933433G15Rik, Gm5627, Apeh, Xpnpep2, Gdpd2, Armcx5, Gm36970, Lmod1, Cdc73, 4930532M18Rik, Gm38036, Med23, Arhgap45, Uqcr11, Timm13, ENSMUSG00000086499, Ttc1, Phf23, Arrb2,
Psmb6, Mir22hg, Slfn1, Mrpl45, B230217C12Rik, Csf3, Adam17, Gm49586, Cmpk2, Gm48100, ENSMUSG00000112795, Fancm, Bbof1, ENSMUSG00000064412, Cdc42bpb, Ighv1-47, ENSMUSG00000053499, Exoc2, ENSMUSG00000056257, Bicd2, Sdha, Ccdc127, ENSMUSG00000084722, Gm35164, A630023A22Rik,
Fdft1, Gm49417, Has2os, ENSMUSG00000116413, Snu13, Mlc1, Gm49449, Gm4544, Slc25a1, Fam131a, Gm17900, Col8a1, Kctd20, ENSMUSG00000117080, ENSMUSG00000092383, Rcan2, Gtpbp2, Srf, Tbcc, Trem3, Yju2, Gm16712, Gm19696, Ankhd1, Slc35a4,
Apbb3, Rps15-ps3, Gm50416, Gm54420, Cdca5, Zfpl1, Polr2g, Pum3, Rpl31-ps20, Elovl3, Nt5c2, Gm4242, Itih2, Gm38257, Skida1, Paxx, Snapc4, Tor2a, Ypel4, Fam98b, Trpm7, ENSMUSG00000077420, Rps18-ps2, ENSMUSG00000081884, Virma,
Kank4, ENSMUSG00000082768, Mrto4, Emc1, Mfn2, Eno1, Hgf, Ctbp1, Sh3bp2, Add1, Gm42507, Pgcka1, ENSMUSG00000072852, Gm34648, Uso1, Shroom3, Enoph1, Coq2, Mtf2, Crybb3, Kntc1, Rsrc2, Gm43372, Slc12a9, Mkln1,
Mkln1os, Inmt, ENSMUSG00000107558, Gm15856, Gm44243, Mir295, Mir294, Mir291b, Mir293, Tsen34, Mboat7, Ptgir, Cic, Lin37, Gm44836, Tmem86a, Htatip2, Abhd2, Plin1, Ndufc2, Rnf141, Calca, Igf2, Hgsnat, B430010I23Rik,
Atp13a1, ENSMUSG00000087408, Dus2, Ddx28, A330074K22Rik, Fbxo22, Map2k1, ENSMUSG00000111774, Mrps22, Ltf, Fbxl2, Gm47136, Tmem255a, Mtm1, G6pdx, Gm14848, Lman2l, Mpp4, Abi2, Pecr, Gm37914, Gm29336, 4930452N14Rik, Gm16587, Rcsd1,
Sccpdh, Fbxo5, Gopc, Man1a, Gm16998, Serinc1, Septin10, Sowahc, Tysnd1, Gm17745, Mir3966, Rassf9, Gm29674, Gm23664, Lif, Ykt6, Ddc, Usp34, Stc2, Stk10, Efcab9, ENSMUSG00000086039, Mfap3, Slc16a13, Ywhae,
Abr, Mtmr4, Pdk2, Gna13, Tmem94, Fkbp1b, Nampt, Gm47870, Med6, Lgals8, Tmem14c, Cxcl14, Gm3926, Gm28651, Bmpr1a, Gm23593, Mir5130, Kctd12, ENSMUSG00000114980, Sybu, Ccn3, Zhx2, Gm36738, Gm49544, Zc3h7b,
Ccdc50, ENSMUSG00000081404, Gm49733, Usf3, Gm49568, Msrb1, Gm17382, Hspa1b, Bicral, 1110020A21Rik, Slc12a2, Lman1, Cfl1, Gm50308, Sh3pxd2a, Gsto2, Mir3086, Mrc1, Abi1, Adamts13, Nostrin, Bub1b, Snap23, Stard9, Gm37647,
Rapgef2, Cd1d2, Vangl1, ENSMUSG00000089916, Lrig2, Usp33, ENSMUSG00000082613, Stil, Gm12981, Cep85, Gm43605, ENSMUSG00000052154, ENSMUSG00000045238, ENSMUSG00000098396, ENSMUSG00000086945, Hspb8, ENSMUSG00000107574, Fam13a, Eif2ak3, ENSMUSG00000108371, Hk2, Snrpg, ENSMUSG00000098477, Snora7a, Foxm1,
Plbd1, Caprin2, Polr1g, Gm16184, Plaur, Garre1, Gm45173, Gm45474, Zdhhc13, ENSMUSG00000086628, Gm21057, ENSMUSG00000093388, Wee1, Gm45253, Lrrc25, Gm8077, Gm45640, Gm45643, Capn9, Sidt2, Nnmt, Traip, Ccdc51, Tma7, Xylb,
Ccr1, Gm14524, ENSMUSG00000081568, Prdx4, Cspp1, Eya1, Tmem169, Ackr3, Rgs18, Angptl1, Gm28693, Pigc, Gm38304, Nos1ap, ENSMUSG00000104351, Trp53bp2, ENSMUSG00000073482, Gpatch2, Stx11, Mypn, Cactin, Bpifc, Nr2c1, Gm19233, Gm48851,
Gm30262, Rassf3, ENSMUSG00000087163, Peli1, Fam114a2, Kctd11, Proca1, Spag5, Ankrd40cl, P3h4, Cenpx, Lrrc45, Gm11773, Itsn2, ENSMUSG00000057160, Sh3yl1, Acp1, Gm48369, Gm40884, Dpf3, Ttll5, Erg28, Gm5034, Gm11341, BC005537,
Serpinb6b, Fam50b, Edn1, Tmed9, Slc25a48, Arb2a, AW495222, Scamp1, Vcl, Adra1a, Ccdc152, Rxfp3, Eif3d, Cdpf1, Glyr1, Ubn1, 1300002E11Rik, Ift57, Nit2, Cmss1, Pros1, C2cd2, Gm15599, Atp6v0c, Nlrc4,
Ammecr1l, Slc66a2, Peli3, ENSMUSG00000079467, ENSMUSG00000117979, Rbp4, Gpam, Gm13393, Gm13551, Nxt1, Id1, Gm37854, 5031434O11Rik, Gm38200, Spart, ENSMUSG00000103502, Lxn, Rarres1, Gm37193, Gm42476, Flad1, Pbxip1, ENSMUSG00000097041, Trim33, Dennd2d,
Manba, Pigk, Trim32, Cer1, Cdkn2b, Eloa, Tmco4, Gm13021, Kcnab2, Slc4a2, Mir7036b, Gm43184, Dthd1, Ube2k, Fras1, Gm15751, Mrm2, Gm42642, ENSMUSG00000098567, ENSMUSG00000098767, Gm13717, Agbl3, Tmsb10, Gata2, Cecr2,
Gm43982, Wbp11, Gm23498, Zfp84, ENSMUSG00000093153, Fuz, Gm45619, Gm44808, Ramac, Gm45200, Myo7a, Emsy, Hpx, Dnhd1, Ampd3, Insyn2a, Gins4, Calr, Prdx2, Thsd8, Adgrg1, Cfap20, Gfod2, Wwp2, Adat1,
Pard3, Layn, Aste1, Nek11, Hemk1, Lrrfip2, Otud5, Fundc1, Eda2r, Tlr13, Adgrg2, Gm37702, Gm17767, Nif3l1, Tns1, Gm17090, Fmo1, Igsf8, Gm15423, H3f3a, H3f3aos, Tspyl4, Slc25a16, Chst11, Ikbip,
Apaf1, Yeats4, Gm48772, Rnf41, Limk2, Gm11951, Rnf227, Mir6924, Vps53, Slc13a2, Ubtf, Abca8a, Cdc42ep4, Cd300ld, Gm3625, Gm49326, Acot5, Zc2hc1c, Gstz1, Otub2, Serpina3c, Atg2b, Fam8a1, Gm15324, ENSMUSG00000115100,
Mir6950, Brix1, Abcd2, Ccnt1, Ahsg, Lsg1, Ccdc80, Tiam1, Gm48978, A630089N07Rik, ENSMUSG00000023809, Pdcd2, Ppp2r1a, Traf7, Snord60, Rab26os, Unkl, Mrpl28, Axin1, U2af1, Cfb, Lst1, 4930542M03Rik, Kif6, Rnf138,
Prrc1, ENSMUSG00000082848, Clcf1, ENSMUSG00000117873, Pip5k1b, 9130016M20Rik, ENSMUSG00000114796, Nrarp, Nelfb, Fcnb, 6530402F18Rik, Cntrl, Gm13470, Gm13739, Gm13869, Arhgap11a, Galk2, Flrt3, Dnajc5, ENSMUSG00000088004, Fdps, Rab13, BC028528, Gm15471, ENSMUSG00000074344,
2010016I18Rik, Gm12523, Gbp5, ENSMUSG00000085558, 4930480G23Rik, Bach2, Bach2os, ENSMUSG00000080850, Elp1, Abitram, Snapc3, Gm57839, 0610043K17Rik, Dynlt4, Dnali1, Srrm1, Cplane2, Crot, ENSMUSG00000099209, Gm37153, Rchy1, Thap6, Hsd17b13, ENSMUSG00000072762, ENSMUSG00000086849,
Taok3, Lamtor4, D830026I12Rik, ENSMUSG00000098874, Gm26738, Zfp800, Nup205, Ephb6, Gm6559, Gmcl1, Thumpd3, Gm43868, BC049715, Zfp784, Zfp110, Bicra, Zfp574, ENSMUSG00000108518, Ffar2, Lsr, Fam187b, Gm44573, Mrgprx3-ps, Gm44974, Ddias,
Prcp, Rps13, Il27, ENSMUSG00000099579, Lsp1, Cln8, Fgf20, Micu3, Mir7666, Gm45255, Aadat, Ankle1, Cherp, Gipc1, Rad23a, Bbs2, Gm47772, Tmem218, Siae, Spa17, Rps25, Trappc4, Ttc36, Gm47828, Gm17231,
Gm37545, Ubp1, ENSMUSG00000088713, Zbtb33, Igbp1, Pcmtd1, Mettl21e, Gm8307, Cavin2, Pard3bos3, Gm37121, Dock10, Twist2, Serpinb5, Serpinb10, Gm28466, Epb41l5, Slamf9, Angel2, Gm48061, Gm5950, ENSMUSG00000112479, Nr1h4, Bltp3b, Nedd1,
ENSMUSG00000112237, Bcl11a, Gm12087, Trim41, Sqstm1, 2310033P09Rik, ENSMUSG00000072898, Pfas, Eral1, Evi2b, Tspoap1, Pctp, Tbkbp1, Plxdc1, Cd300lg, Gm11707, Wipi1, Abca6, Wdr35, Actn1, Gm26839, Gm47269, Zfp85, Gm48312, Tkt,
Arhgap22, Ddhd1, Mir5131, Gm49200, Rad1, Gm7691, ENSMUSG00000097493, Tafa5, Slc38a1, Pmm2, Tmem186, ENSMUSG00000076258, Eif4a2, Heg1, Map3k7cl, Smim11, Scaf8, Tagap1, Gm16168, Noxo1, Gfer, Ppp1r11, Supt3, Ubr2, Gm49871,
Cox7a2l, Gramd2b, ENSMUSG00000093026, Mir378a, Gm50169, Mir7219, Cyb5a, Cd226, Gm50139, Ms4a6b, C730002L08Rik, Tll2, Mir6715, Acbd5, ENSMUSG00000085224, Gm13556, Gm13467, Ly75, Pla2r1, Itga4, 3110099E03Rik, ENSMUSG00000085640, Dtd1, Pigu, Mir695,
Gdf5, Gm14224, Hnf4aos, B3galnt1, Bola1, Palmd, Bcar3, Egf, Clca4b, Rabggtb, Gm43400, Gm26049, Rusc2, Fsd1l, Rnf11, Gm23845, Maco1, Srsf10, Cenpa, N4bp2, Utp3, Cxcl1, Tmem270, Tbl2, Zfand2a,
Slc46a3, Tfpi2, 1700019G24Rik, Dennd11, Tra2a, Gm26628, Arl8b, Clec4n, Pik3c2g, Zfp329, Slc8a2, Bckdha, Exosc5, Zfp382, Gapdhs, Irf3, Fgf21, ENSMUSG00000108387, Cpeb1, Crebzf, Gdpd4, Folr1, Trim66, B430319F04Rik, Kdm8,
ENSMUSG00000087876, Nsd3, Ppp1r3b, Abhd8, Anapc10, Abce1, Adgrl1, ENSMUSG00000087685, Bcar1, Pgbd5, Dync2h1, Gm27163, Tbcel, Gm5617, Rbm7, Dnaja4, Gm48832, Ppm1m, Twf2, ENSMUSG00000082855, Utp14a, Firre, Cmc4, Mtcp1, Brcc3,
Efnb1, Mettl21c, Gm15838, Satb2, ENSMUSG00000093956, Gm38130, Mrps14, Gm32569, Pcmt1, Abracl, ENSMUSG00000111377, ENSMUSG00000112710, Cabin1, Gm47976, Gm8633, Llph, Dtx3, F420014N23Rik, Sec14l4, Or2v1, Gm12200, Slc36a1os, Pld6, ENSMUSG00000088950, Trp53i13,
Gm11618, ENSMUSG00000110636, Gosr2, C130046K22Rik, Cep112, ENSMUSG00000086733, Grb2, Unc13d, Syngr2, Gm20708, G2e3, Gm10465, Mipol1, Gm47061, Zfp748, 9430065F17Rik, ENSMUSG00000114425, Plpp1, Fst, Ncoa4, Gmfb, Gm49256, Traj5, Baalc, Lratd2,
Gm49502, ENSMUSG00000078847, Lima1, Gm49494, Zfp263, Gm25805, Gtpbp8, Gm15591, Ftdc1, Dnajc28, Tmem242, Ccnf, Rps2, Snora78, ENSMUSG00000090101, Lemd2, Rrp1b, Ddx39b, Vegfa, Katnal2, Mir5112, Rce1, Ganab, AW112010, ENSMUSG00000118270,
Gm50380, Gm29946, Entpd1, Scd2, Ldb1, Pprc1, Arl3, Sfxn2, Prdx3, Gm23691, Enkur, Thnsl1, Prdm12, Gm13474, Ppp6c, Chrm4, Slc28a2, ENSMUSG00000103532, Ralgapa2, Adrm1, Ca3, Sclt1, Ptx3, Fga, Rps3a1,
Gm37933, Sema4a, Gm42578, H3c15, Rbm8a, 6330549D23Rik, Elovl6, Gm35986, Gar1, Pkn2, Gm43646, ENSMUSG00000105698, Manea, 1700012C08Rik, Ptafr, Extl1, Ephb2, Tmem82, Per3, Cad, Rbks, Asl, C130050O18Rik, Pot1a, Gm23231,
Hpgds, Gm44123, Brk1, Cdca3, Usp5, 5330439B14Rik, Amn1, Gm44698, Tmem91, Supt5, Gm44662, Bcl2l12, Saa2, Lins1, Platr32, Zfand6, Arfip2, ENSMUSG00000089847, Gm45799, ENSMUSG00000049740, ENSMUSG00000050066, Or13s1-ps1, Tnni2, Shank2, ENSMUSG00000073778,
Gm45469, Sh2d4a, Snx20, Pskh1, Ap1g1, Osgin1, Chordc1, Rp9, Gm47327, Apoc3, Ptpn9, Gm19299, Plod2, B430319G15Rik, Rnf7, Gm38150, Abhd5, Clcn5, Mir2137, A230072E10Rik, S100g, Slc23a3, Cab39, Gm20528, ENSMUSG00000088371,
Mab21l4, Chi3l1, ENSMUSG00000097448, Tnn, Pex19, Desi2, Mir1981, Adgrg6, ENSMUSG00000111888, Bclaf1, ENSMUSG00000069713, Micu1, Herc4, ENSMUSG00000045391, Celf5, ENSMUSG00000112222, Dcn, Gm11967, C1d, Actr2, Zfp62, Rmnd5b, Galnt10, 4930544D05Rik, Mettl16,
Dhrs11, 4930502E09Rik, Utp18, Mbtd1, Hspb9, Ramp2, ENSMUSG00000076227, ENSMUSG00000082478, Itgb3, E030025P04Rik, Rpl21-ps3, Fbxo33, Klhdc2, Actr10, Gm47767, Gm49654, Serpina3m, Gm15995, Tdrd9, Irf4, Lect2, Zfp712, ENSMUSG00000114516, Gm47467, Gm41030,
Pik3r1, Atg14, Osgep, Apex1, Mrpl52, Ap1g2, Hspd1-ps5, Clybl, C9, Ugt3a1, Ank, ENSMUSG00000060530, Brd1, Slc38a4, Asb8, ENSMUSG00000085048, Rogdi, Bfar, Pphln1-ps1, ENSMUSG00000116957, Cblb, Gm20942, Mx1, ENSMUSG00000116718, Bicdl2,
Gm50274, Taf11, Gm49801, BC004004, Cimip3, Dreh, Pcdhgc4, Prr16, Elac1, Rab1b, Fads2, ENSMUSG00000117700, Jak2, 2310034G01Rik, Mir297a-3, Mir297a-4, Mir466l, Mir669i, ENSMUSG00000080686, Slc2a6, ENSMUSG00000086939, Gm28639, Gm37964, Harbi1, Atg13,
Aqr, ENSMUSG00000086416, Dtwd1, Gm11763, Zfp1001, ENSMUSG00000109877, Mims2, Slc17a9, Sirpd, Sirpb1b, Gm36985, Bche, Lmna, Rps27, Ankrd34a, Hsd3b1, ENSMUSG00000105659, Or11i1, ENSMUSG00000065906, ENSMUSG00000065463, Gm24494, Aptx, ENSMUSG00000086205, E130102H24Rik, Hpdl,
P3h1, Aldh4a1, Park7, Thap3, Atg9b, Gfi1, Iscu, ENSMUSG00000094377, Gm43785, Phkg1, Gm42626, N4bp2l2, Akr1d1, Zfp775, Gadd45a, Tapbpl, Gm44000, Cyp2a12, Gm45674, Saa4, Ldha, Pde8a, Ccdc89, ENSMUSG00000109749, Tgfb1i1,
Gm35147, Snora52, Cracr2b, Mob2, Nap1l4, Zfp958, Star, Nek1, Bst2, ENSMUSG00000110429, Piezo1, Qtrt1, Gm16853, Mir199a-1, Kcnj1, Pknox2, Usp28, Rcn2, Tmod3, Gm47789, Gm23609, ENSMUSG00000111335, Myo6, Lrrc78, Col6a6,
Dag1, Cul4b, Ocrl, Hprt1, Mbtps2, Gm37412, Cflar, ENSMUSG00000100444, Gm29186, Steap3, Gm37954, Tmcc2, Dennd1b, Traf5, Gm26879, Gm25410, Gm40604, Rpf2, ENSMUSG00000085666, ENSMUSG00000112766, Gm20597, Gm53043, Mrln, Pip5k1c, Tjp3,
Eid3, Slc25a3, Pisd-ps1, Dbnl, ENSMUSG00000082576, Irgm1, ENSMUSG00000082380, Faxdc2, Usp43, Mybbp1a, Sgsm2, Ccl6, ENSMUSG00000086162, Smurf2, ENSMUSG00000099125, Gprc5c, Dnmt3aos, Gm48774, Cys1, Acot3, Btbd7, Bdkrb1, Gm34667, Ighv1-63, ENSMUSG00000101814,
Macc1, Asb13, Abt1, Btn1a1, Gm47157, Rpp40, Gm48746, ENSMUSG00000114828, Gm24716, Gm35333, Erap1, Cox7c, 3830408C21Rik, Pofut4, Appl1, Lpar6, C6, Fyb1, Gm45924, Asap1, Rpl8, Cpne8, ENSMUSG00000116190, Hmox2, Mir28a,
ENSMUSG00000116793, Cd86, Cd80, Rcan1, Cldn14, Tbc1d24, Snrpc, Gm50068, Neu1, Ier3, Slc29a1, Klc4, AI661453, Gm25201, Strn, Cebpzos, Slc3a1, Tcerg1, Csf1r, Pcyox1l, Sh3tc2, ENSMUSG00000118017, Kat5, Frmd8, Zfand5,
Acta2, Pgam1, Chuk, Sfxn4, Taf3, ENSMUSG00000103321, Miga2, Ptges2, Traf1, Dab2ip, Mir5128, Neb, Gm13746, Slc1a2, Gm13985, Pla2g4e, ENSMUSG00000087555, Spata5l1, Pcna, ENSMUSG00000087377, Snx5, Mgme1, Bcl2l1, Tpx2, Gm37790,
Mafb, Wfdc12, Tbl1xr1, ENSMUSG00000104161, Nhlrc3, Proser1, Aadac, Slc50a1, Adamtsl4, Gphr, Gm5544, Zfp697, Slc25a24, Gm19391, Alg14, Gm38006, Gm42949, Lrriq3, Fpgt, Epha7, Rnf38, Tnfsf8, ENSMUSG00000086413, Tmem61, Ccdc163,
Mycl, Mir6398, ENSMUSG00000087575, ENSMUSG00000114430, 5031425E22Rik, Gm43660, Gm10463, ENSMUSG00000081618, Wfs1, Wdr1, 5033403H07Rik, ENSMUSG00000106768, 9130230L23Rik, Clock, Tmem175, Gak, 2900026A02Rik, Gusb, Cux1, Ap4m1, ENSMUSG00000108207, Medag, Umad1, Gm42852, Smkr-ps
